SW620
Homo sapiens, Harmonizome dataset COSMIC Cell Line Gene Mutation Profiles

Set type: cell line
Association: gene-cell line associations by mutation of gene in cell line
Measurement: gene mutation by data aggregation

Genes (733):
AASDH ABCA12 ABCA13 ABCA4 ABCB5 ABCC1 ABCC9 ABI3BP ACAD11 ACOT12 ACOT9 ACTL9 ACTR3B ADA2 ADAM22 ADAM32 ADAMTS12 ADAMTS19 ADAMTS20 ADAMTS7 ADCY10 ADCY5 AEBP1 AGBL3 AGER
AGXT AHNAK2 AHR AIF1 AKAP1 AKAP13 AKR1D1 ALDH3B2 ALOX15 ANK3 ANKRD18A ANKRD62 ANOS1 AP1G1 APC APLF ARHGAP24 ARHGAP4 ARHGAP6 ARHGEF11 ARHGEF33 ARHGEF37 ARHGEF4 ARMC9 ASXL2
ATG2B ATP13A4 ATP1A1 ATP6AP1 AVPR1A AWAT2 AZGP1 BANK1 BBS4 BEND7 BICDL2 BMS1 BRS3 BRWD1 BSDC1 BTBD16 BTBD8 BTRC C1QA C1QTNF9 C2CD5 C7 CABLES2 CACNA2D3 CAD
CADM1 CAMTA2 CAPN2 CAPN8 CARD6 CASP5 CBFA2T2 CBLL2 CBLN1 CCDC15 CCND2 CCNL1 CCR1 CCT5 CD163 CD180 CD1D CD36 CD99L2 CDCP1 CDH7 CDYL2 CEACAM18 CENPK CEP83
CES4A CFAP52 CHAT CHEK2 CHMP4B CHPF2 CHSY3 CHUK CIP2A CKMT1B CLCN3 CLDN16 CLEC4F CLEC4G CLEC5A CLP1 CLPB CLTC CMYA5 CNGA4 CNR1 CNTN5 COG7 COL11A1 COL4A6
CPA5 CPNE1 CPNE8 CRY1 CRY2 CRYM CSF1 CSMD1 CSNK1D CSNK1G3 CUX2 CWH43 CYP27A1 DACT3 DCX DDC DDX18 DEFB112 DELE1 DENND4B DEPDC1 DEPDC7 DGKG DGKI DHX15
DIMT1 DISP3 DLC1 DLGAP1 DMBX1 DMD DMXL1 DNAH1 DNAH11 DNAH17 DNAH2 DNAH8 DNAI7 DNMT1 DOCK2 DOCK5 DOCK9 DOK2 DOK5 DOP1B DPYD DSTYK DUSP12 EARS2 EDC3
EFCAB5 EFCAB6 EFR3A EGR2 EIF2AK1 EIF3A ELAVL2 ELF3 ELF5 ELMO1 ELMOD1 EP300 EPAS1 EPHA2 EPHB1 EPHB3 ESR2 ESRRB EVI2A F13B F2R FAM135A FAM171A1 FAM184A FANCI
FARP2 FAT2 FAT3 FAT4 FBXW10B FCRL3 FDFT1 FHOD3 FILIP1 FKBP1C FNBP4 FNDC3B FOLH1B FRAS1 FSTL4 FXR2 FZD5 GABBR1 GABRQ GALM GALNT17 GEMIN5 GEN1 GGNBP1 GHR
GIMAP4 GKN2 GLRA3 GLYATL1 GNAS GNE GNS GPR149 GPR63 GPRC5C GPRIN1 GRID2 GRIK1 GRIN1 GRIN2A GRIN3A GRM1 GRM3 GRM8 GSDME GSR GSTM2 GYG1 GZMK HACL1
HEATR6 HECTD1 HECW2 HERC1 HERC2 HHIP HLA-C HLA-F HLA-G HNRNPCL1 HOOK2 HSP90AB1 HSPA4L HTR5A HUS1 HYDIN HYOU1 IARS1 IFI16 IFNA21 IFT122 IHO1 IKZF1 IL1R1 IL1RAP
ILF3 ILKAP INO80E INPPL1 INTS7 INTS8 INTS9 IPO8 IQCJ-SCHIP1 IQGAP2 ISG15 ITCH ITGA1 ITGA9 ITGBL1 ITIH3 ITSN2 KANSL1 KAT6B KATNAL1 KCNC4 KCND1 KCND2 KCNH7 KCNJ15
KCNK10 KCTD19 KDM5C KDM8 KIAA0825 KIDINS220 KIF12 KIF14 KIF19 KIF1B KIF26B KIFC3 KIR3DX1 KLC4 KLHL2 KLHL27 KMT2C KMT5B KNDC1 KPNA7 KRAS KRT2 KRT23 KRT6C KRT82
KRTAP10-10 KRTAP10-5 KRTAP4-11 KRTAP9-9 LAMA2 LAMA4 LENG8 LGALS9 LHX4 LHX9 LILRB2 LILRB5 LINGO1 LPCAT2 LRG1 LRGUK LRP1B LRRC4C LRRTM1 LY9 LYRM2 MAG MAGEB10 MAGEE2 MAP2
MAP2K7 MAP4K1 MAPK12 MARCHF6 MARCHF8 MARK1 MAT1A MATN4 MCF2L2 MCM2 MDFIC MDN1 MED1 MEFV MFAP3L MGST2 MICAL1 MLLT1 MLLT3 MMEL1 MMP10 MROH2B MRPS26 MS4A13 MSI1
MUC1 MUC17 MUC19 MUC4 MUC5AC MUC5B MVP MYEOV MYH15 MYH6 MYO18B MYO1B MYOCD MYOM2 NAE1 NBEAL2 NCOA6 NDFIP1 NDUFV3 NEB NEURL4 NEXMIF NFIA NID2 NKD1
NLRP13 NLRP7 NMI NONO NOX1 NOX4 NPAS2 NPSR1 NR1I2 NRXN1 NT5C1B NTN4 NUCB2 NUP93 NWD1 NWD2 NXF1 NXF2B NXPE2 NYAP2 OBSCN ODAD4 OGG1 OMA1 OR12D3
OR1L6 OR2A2 OR2AK2 OR2L3 OR4N2 OR5L1 OR5T2 OR5V1 OR6C76 OR6S1 OR6Y1 OR7C1 OR8B4 OR8H3 ORM2 OTUD7B OVCH1 OVGP1 P4HA1 PAH PARD6A PBRM1 PCDH15 PCDH7 PCDHA12
PCDHAC1 PCDHGA1 PCDHGA8 PCDHGC4 PCLO PDE5A PDSS2 PDXDC2P-NPIPB14P PDYN PDZD2 PEG3 PEX13 PGAM1 PGM2L1 PHB2 PHC2 PHF8 PHYHIP PIAS1 PIM3 PIP5K1B PITPNC1 PKD1 PKD1L1 PKHD1
PLCB1 PLEC PLEKHA4 PLEKHA7 PLEKHG4 PLEKHN1 PLXNA1 PLXNA3 PML PNCK PNPT1 POLN POLQ PON1 POU2F2 POU4F2 POU6F2 PPFIA2 PPIE PPIG PPM1L PPP2R2A PPP4R1L PRC1 PRKAG2
PRKDC PRKG2 PRKX PRRC2B PRTFDC1 PRTN3 PRUNE2 PSMC3 PSMD11 PSORS1C2 PTGS1 PTK2 PTPN9 PTPRK PTX3 PXDNL PXYLP1 RAB38 RAB6C RABGEF1 RABGGTB RAET1E RAET1G RAG1 RAI1
RANBP10 RAP1B RASGRF1 RAVER2 RBBP8 RC3H1 REG3G REXO1 RFX2 RHBDL3 RHPN2 RIMS1 RIMS2 RIOK1 RIPK2 RNF103 RNF123 RNF222 RNF40 RNF5 RNGTT ROPN1L RP1 RPA1 RPL3L
RPS6KB2 RRBP1 RRP15 RSPH14 RTN3 RUNX2 RXFP3 RXRG RYK RYR3 SART3 SCARA3 SCHIP1 SCN10A SCN11A SDC2 SDK1 SEC11A SEC14L2 SEH1L SEPSECS SESN2 SH2D4B SH3TC2 SHF
SHROOM3 SIGLEC1 SIN3B SIRT1 SLA SLC12A5 SLC15A2 SLC16A8 SLC25A39 SLC26A7 SLC28A3 SLC4A2 SLC6A7 SLC7A4 SLC8A1 SLC9A1 SLITRK5 SMAD4 SMARCA1 SMARCD2 SMC2 SMPD1 SMPD4 SMYD5 SNAP91
SNED1 SNX20 SOBP SORBS1 SP1 SP140L SP3 SPAG4 SPATA17 SPATA31D1 SPATA31D4 SPDYE1 SPICE1 SPP1 SPTA1 SPTBN1 SPTLC3 SRP19 SRRM2 ST6GAL2 STARD3 STARD9 STAU1 STC2 STK17B
STK36 SULT2A1 SULT2B1 SUN2 SVIL SYDE2 SYNE1 SYNE2 SYT12 SYT16 TAAR1 TANGO6 TASOR TBC1D15 TBC1D9 TBCE TCHH TEAD4 TECPR1 TFIP11 THBS3 TIAM1 TJP1 TLX2 TMC3
TMEM164 TMEM176A TMEM234 TMEM38B TMEM67 TMEM87A TMEM91 TNRC6A TNS1 TNXB TOP3A TP53 TP53AIP1 TPX2 TRDN TRIM48 TRIM56 TRIM66 TRIO TRO TRPM4 TRPM5 TSEN54 TSSC4 TTLL1
TTN TUBA3E TUT7 TXLNB UBAP2 UBE2Q1 UBL4A UBR3 UNC13B UNC13C UNC93B6 USP21 USP35 USP44 USP9X UST UTP20 UTRN VAX2 VCAN VEGFD VN1R1 VPS13D VRTN VWA3A
VWA3B VWA5A VWA5B2 VWF WDFY3 WDR36 WDR45B WFS1 WNK3 XIRP2 XYLT1 ZBTB20 ZBTB41 ZC3H15 ZFHX3 ZFHX4 ZFP28 ZFP64 ZIM2 ZNF14 ZNF160 ZNF19 ZNF462 ZNF488 ZNF525
ZNF557 ZNF778 ZNF836 ZNF852 ZNF879 ZSCAN1 ZSCAN23 ZSWIM5
